ZNF713 (zinc finger protein 713)
Homo sapiens, ChEA3 tissue library, adipose

Content: genes co-expressed with the factor in samples of this tissue

Co-expressed genes (300):
RPAP2, KPNA5, MIPOL1, RASEF, FRK, PGM5P2, FSIP2, ADAMTSL3, KIAA1328, NEDD4, AL023806.1, GPR82, ATP9B, ASTN2, RNFT2, SULT1B1, FAM227A, SLC35E3, TMEM45A, ACBD7, LIN28A, FAM228B, ATXN3, SLC27A5, ZNF665,
PCDHA9, OLA1P3, ADGRF1, MCF2L2, ZKSCAN3, TNFRSF9, HELB, TBC1D8B, TBC1D32, FTO, IYD, MORC4, CFAP54, SFT2D2, ANKRD36BP2, BLOC1S6, SLC6A20, LRRC57, CYSLTR1, HAMP, C2orf81, C4orf36, RP5-1000K24.2, NOS1, GSG1,
UTS2B, CA5A, LINC02898, ZNF556, NCMAP, OPHN1, CFAP74, ORC4, ZNF774, RP11-231P20.2, AC016712.1, C2CD3, NOPCHAP1, CEACAM22P, IDO2, DCDC1, FAM241A, ZNF660, OR7D2, CYB5R5, UNC80, STK33, CYP3A5, ATP10B, KIF6,
SPIRE2, NIBAN3, CCDC125, AC110926.4, RP11-169L17.3, CFAP97D1, TMEM182, PEX26, KCNA7, SPINK9, TCF23, ALOX12P2, PDE6A, CDH8, MAB21L3, OR7E94P, PCDH11Y, PATE4, SLC13A5, GYG2P1, RP11-153M7.3, TMEM212, AC111200.2, C12orf76, C4BPB,
HYKK, LRRK1, PPP5D1P, ZC3H11D, DPY19L2P2, ZNF670-ZNF695, ZNF554, HYPK, SLCO1A2, RP11-455G16.1, SH2D3A, FBXL18, CCDC122, CTC-539A10.7, BCAS4, CRX, SPC25, MOBP, WDPCP, KCNJ6, PACRGL, SULT2A1, ALG11, VPS13B, MTRFR,
ADGRD2, P2RX5-TAX1BP3, ELOCP33, PTGES3L, HTN3, CYP3A43, AP005901.1, RP11-526A4.1, ZNF793, SLC60A2, L2HGDH, MTCO1P1, RP11-10O17.1, CFAP251, PCSK5, INTU, MAS1, CNKSR3, RP11-58E21.1, ZNF519, PDE4C, DENND2C, CCDC150, CTB-134H23.3, HTN1,
CLNK, DAND5, KYNU, TMEM116, AGBL1, LYPD5, CASP14, POU2AF1, MDS2, STRC, HRG, SGSM1, ARHGEF9, MYT1L, GNG4, HHLA1, CDC20B, SLC26A8, ZFP42, EYS, PCDH11X, ZNF716, ASB3, ANXA13, WFDC1,
PARP15, CFAP92, MAST1, IZUMO2, PTCHD1, CCDC30, TLCD3B, LRTOMT, EYA3, SLC28A2, HHLA2, BCL2L14, UPB1, NBPF9, ZNF620, ABHD12B, HMGB1P39, NPAP1, MROH7, RP11-624J6.2, TSPAN10, OR4A14P, ADAM3A, GADL1, RHBG,
GABRB2, TEX9, BCL2L15, MORN3, SPIB, CTD-2311M21.2, CACNG8, KIAA2012, REL, MTND5P19, SEC14L6, GLB1L3, AC008072.1, IGHVII-30-43, SLC19A4P, PLEKHD1, MYLK3, GABRP, SFTPB, RPS6KA5, CATSPERG, PRR19, GOSR1, NR1I3, TERB1,
AC010287.1, ZNF585B, USP8, RIMS2, CTD-2521M24.4, ST8SIA5, STMND1, VSIG1, RP11-153I24.5, HAP1, GABRB3, NWD1, RP11-44D5.1, ANKLE1, PSG2, ZNF365, HERC2P5, POU6F2, FBXL20, HERC2P8, ODF2L, CYP8B1, C5AR2, FUT3, RP11-382D8.5,
FIRRM, GABPB2, MBD5, FUT2, ASB18, ZC3H12D, RP1L1, CHST9, DNAH7, SCGB3A2, ACKR2, XKR9, ZNF490, SHISA9, CYP4F8, KIR3DX1, ZNF470, GMEB1, REXO1L1P, NOS2P3, OPRD1, FAM47E, IRGQ, RPS6P20, AC009967.3,
AC012513.4, CYP2B6, ABI2, TMEM52B, AP1S3, FUT9, ABCC9, SLC9A4, CA6, RP4-701O16.5, TMEM236, C13orf42, CTCFL, RP11-820K3.3, AC008565.1, LRRTM4, CALB1, ZNF674, MTCO1P25, ELMOD1, AL354828.1, RDH16, ZNF347, MTND2P12, LPAL2
